Mesenchymal stem cell, Amniotic membrane
Homo sapiens, CellMarker 2.0

Cell Ontology: CL:0000134
Papers: Characterization of mesenchymal stem cell subpopulations from human amniotic membrane with dissimilar osteoblastic potential. Stem cells and development 2012 (PMID 23211052) | Potential of placental-derived human mesenchymal stem cells for osteogenesis and neurogenesis. Romanian journal of morphology and embryology = Revue roumaine de morphologie et embryologie 2015 (PMID 26662130)
Tissue: Amniotic membrane
Condition: normal

Marker genes (5):
- CD34 (CD34 molecule): experiment (PMID 26662130)
- CD44 (CD44 molecule (IN blood group)): experiment (PMID 23211052, 26662130)
- ENG (endoglin): experiment (PMID 23211052)
- NT5E (5'-nucleotidase ecto): reported as CD73; experiment (PMID 23211052)
- PTPRC (protein tyrosine phosphatase receptor type C): reported as CD45; experiment (PMID 26662130)
